# AL022341.3

Organism: Homo sapiens
Source: miEAA, NPInter mature

microRNAs (29):
hsa-miR-103a-2-5p, hsa-miR-106a-3p, hsa-miR-106b-3p, hsa-miR-149-3p, hsa-miR-20b-3p, hsa-miR-212-5p, hsa-miR-302a-3p, hsa-miR-302b-3p, hsa-miR-302d-3p, hsa-miR-302e, hsa-miR-372-3p, hsa-miR-373-3p, hsa-miR-378b, hsa-miR-423-5p, hsa-miR-4735-5p, hsa-miR-502-5p, hsa-miR-519d-3p, hsa-miR-520a-5p, hsa-miR-520b-3p, hsa-miR-520c-3p, hsa-miR-520d-5p, hsa-miR-520e-3p, hsa-miR-520f-3p, hsa-miR-526b-3p, hsa-miR-532-3p,
hsa-miR-551a, hsa-miR-551b-5p, hsa-miR-874-3p, hsa-miR-93-3p
